Early hepatocellular carcinoma
Homo sapiens, miEAA, MNDR precursor

microRNAs (33):
hsa-mir-200a hsa-mir-106b hsa-mir-21 hsa-mir-125b-2 hsa-mir-100 hsa-mir-99a hsa-mir-103a-2 hsa-mir-22 hsa-mir-23a hsa-mir-128-1 hsa-let-7i hsa-mir-193b hsa-mir-199a-2 hsa-mir-194-2 hsa-mir-10b hsa-mir-126 hsa-mir-200b hsa-mir-455 hsa-mir-181a-1 hsa-mir-186 hsa-mir-19b-2 hsa-mir-199a-1 hsa-mir-103a-1 hsa-mir-101-2 hsa-mir-101-1
hsa-mir-23b hsa-mir-144 hsa-mir-152 hsa-mir-424 hsa-mir-140 hsa-mir-27b hsa-mir-17 hsa-mir-486-2
